# ZNF534 (zinc finger protein 534)

Organism: Homo sapiens
Source: ChEA3, GTEx co-expression library
Content: the 300 genes whose expression follows the factor's most closely across GTEx samples

Co-expressed genes (300):
CNKSR2, SEZ6, PWAR6, CAMK2B, CACNB4, PURG, TRIM9, C20orf203, CACNA1B, ICA1L, B4GALNT1, PHYHIP, TRIM46, GPR158, NDST3, GRIK2, LZTS3, ANK2, KCNA1, LINC01284, SPTBN4, CALN1, ADD2, ADGRB3, GPR137C,
PHEX-AS1, SLC12A5, NTM, RNF112, ELAVL3, ANKRD13B, CRTC1, PAK5, CORO2B, CAMK4, KCTD8, SAMD14, SCRN1, FRRS1L, LINC01516, GAS7, SALL2, ATP2B2, SPTAN1, RIPPLY2, SCN2A, PDZD7, ADAM22, ACSL6, CAMTA1,
FBXO44, SCN2B, KCND2, CLVS2, ACTL6B, NMNAT2, PAX6, RGS7, RIT2, PRRT2, CLASP2, CADM3, DNM3, TMEM240, PSD3, LINC00641, ASIC1, LGI1, KCNQ2, AMER3, TRPM3, PVALEF, FAM131B, CALM1, HTR5A-AS1,
SLC35F3, BEND6, APBB1, PCLO, PRRT1, GALNT13, STX1B, CLIP3, NDRG4, EID2B, SRRM3, ATP6V1G2, EFR3B, ASIC3, GABBR1, ENO2, TEF, UNC80, ANK3, TSPAN7, GDI1, CCSAP, SRGAP3, CELF5, NDRG3,
KCNA2, STXBP5L, RUFY2, NRXN2, BSN, SPOCK2, AGAP2, ATP2B3, RALYL, JAKMIP2, ABCG4, MICU3, KLC1, APC2, OPCML, PPP2R5B, KCNJ9, THRA, SYT11, BRINP1, GPM6A, IQSEC3, JPH4, KCTD2, STXBP1,
NRXN3, TMEM161B-DT, POU6F1, MAPK9, MAGEE2, GABRB2, FAM241B, TUBB4A, MEGF11, SCN3A, SH3GL2, SNAP91, C14orf132, MYT1L, GRIA4, SLC8A2, DGCR5, FSTL5, KHDC3L, CDH10, CNNM1, OIP5-AS1, CELF4, GPR12, DIRAS2,
CLVS1, B4GALNT4, MAPT, NOVA1, GABRD, ARHGAP21, RHBDL1, HRH3, POLR3F, PIANP, GDAP1, HACE1, SMIM13, BTBD8, TTBK1, RIMS1, DNM1L, MYT1, SV2A, ABI2, CA11, KIF1B, IQSEC2, RAPGEF4-AS1, ATP9A,
GRM1, SRRM4, SLC25A41, CACNG2, RPS6KL1, TTC7B, CA10, REEP2, RBFOX3, UBAP1L, LAS1L, KLC2, PRNP, DPP6, ST8SIA3, ZNF382, TMEM132E, CADM2, LSAMP, ADGRL1, SYT4, TCEA2, PCDHA1, KIRREL3, KIAA0513,
DLG4, HTR5A, GPR158-AS1, LINC01963, MGAT3, ZNF285, WASF3, SNAP25, CPNE6, KIAA0319, VSX1, ARL3, PDZD4, ATP1B2, MIR9-2HG, MAPK8IP2, PRKCZ, PCDHGC4, CPT1C, LINC02060, CPLX2, MTMR7, CNTN1, TCEAL5, CEND1,
DOCK3, DISP2, APBA2, PREPL, LRRTM2, GRIN1, RUNDC3B, CRB1, LMTK3, TNRC6C, NRXN1, GRIA2, TFAP2E, ZFYVE28, TRAPPC6B, FAM168A, MATR3, GRIN2C, SLC35F4, MAGEE1, KIAA0087, ATP6V0E2, CCDC106, SYT2, LINC02693,
PTPRR, KCNC1, KRT222, GNAO1, CADM1, TSPYL4, FUT9, C3orf18, AAK1, LINC01750, PPP3CA, SNAP25-AS1, LHFPL4, SYNGR1, ADAM11, PRMT8, NUDCD3, NPFFR1, SYT3, IGLON5, HPCAL4, RNFT2, AP3B2, IGDCC3, TMEM59L,
ZBTB18, RASGEF1C, CERS5, TERF2IP, AMIGO1, MPP2, VSTM2B, DENND6B, KIF5C, RTN1, SYT9, CDH18, FRS3, WSCD2, NLGN2, GARNL3, DNM1, FAIM2, WDR17, NAP1L2, LRRC3B, PPM1H, IGSF8, TMEM145, PTPRD
